response to water
Sus scrofa, Gene Ontology annotations

Any process that results in a change in state or activity of a cell or an organism (in terms of movement, secretion, enzyme production, gene expression, etc.) as a result of a stimulus reflecting the presence, absence, or concentration of water.

Identifier: GO:0009415
Synonyms: response to water stimulus
Parent terms: is a response to acid chemical; is a response to abiotic stimulus; is a response to oxygen-containing compound
Child terms with annotated genes: response to water deprivation (1); response to hydrostatic pressure (1)
Aspect: biological process
Evidence codes: IEA electronic annotation

Genes annotated directly (1):
- PKD2L1 (polycystin 2 like 1, transient receptor potential cation channel): involved in, IEA

Further genes annotated to more specific terms (2):
- ATP2B4 (ATPase plasma membrane Ca2+ transporting 4)
- LRP11 (LDL receptor related protein 11)
